# Brachycephaly

Organism: Homo sapiens
Source: Harmonizome dataset DisGeNET Gene-Disease Associations
Set type: disease
Association: gene-disease associations curated from genetic association studies
Measurement: genetic association by data aggregation from genome-wide association and other genetic association studies

An abnormality of skull shape characterized by a decreased anterior-posterior diameter. That is, a cephalic index greater than 81%. Alternatively, an apparently shortened anteroposterior dimension (length) of the head compared to width. (Human Phenotype Ontology, HP_0000248)

Genes (185):
PHF21A, ADSL, TAPT1, TTC8, MS4A1, ALG9, GRIA3, HCFC1, FGFR3, PIGO, HNRNPK, FLII, UNC80, XRCC4, RAB23, HSPA9, MFAP4, FKBP10, PIGW, SUFU, USP9X, PIGV, PGAP3, STAC3, TNFRSF13C,
PQBP1, AUTS2, NELL1, SRD5A3, UBE3A, TBC1D24, AGA, TDP2, SETBP1, MED13L, ZIC1, RAB18, ALX1, TWIST1, CD19, LIG4, SPECC1L, NANS, MED12, EXT2, KMT2A, ALX4, ICOS, FGFR1, ALDH18A1,
CHST3, B3GAT3, TNFSF12, RAB3GAP1, LAS1L, HUWE1, TMCO1, SMC3, DEAF1, WASHC5, SOS1, PGAP2, CD81, WDR35, CYP26B1, BUB1B, GATA1, PTCH2, BMP2, PTH1R, UBE3B, ADNP, TBL1XR1, GJA1, ADAMTS10,
IQSEC2, PRKAR1A, RERE, POR, PCLO, B3GLCT, POLR1C, ZDHHC9, SIM1, OTUD6B, DSE, TCF4, RAD21, SMAD6, IRX5, PIGL, NBAS, CNTNAP2, TCF12, RAI1, CTSK, EZH2, EFNB1, TCF20, ERF,
POLR1D, FGFR2, CR2, NFKB1, ACOX1, ATRX, HDAC8, ZBTB20, MPDU1, CCDC47, AMER1, NALCN, SETD5, FKTN, TUBB, PIGY, SMOC2, POGZ, PRDM16, MBD5, TCOF1, THAP11, MMP14, PCGF2, NIPBL,
LRP5, INTU, CHST14, MGAT2, EHMT1, ARID1B, FREM1, ALG13, ATIC, AFG2A, RUNX2, FUCA1, MECP2, TBX2, PIGT, SMC1A, SMS, TRAPPC9, KCNAB2, PNPLA6, PTCH1, RAF1, NGLY1, WAC, KDM1A,
IFT122, CTU2, MMP2, CHD7, SLC25A24, ZSWIM6, SCN8A, SATB2, UPF3B, BRAF, PTRH2, NFKB2, FBN1, NACC1, NRXN1, MAF, RBM8A, COL11A1, RNF216, TNFRSF13B, SKI, BBS9, GABRD, TECPR2, SLC12A6,
PDE4D, RAB3GAP2, CENPT, ATP7A, FBN2, ADAMTSL1, ESCO2, PRKCD, CDH11, PTPN11

Link: https://www.disgenet.org/browser/0/1/0/C0221356
